GO Molecular Function Annotations 2015
Organism: Homo sapiens
Source: Harmonizome

## n-acetylglucosamine-1-phosphodiester alpha-n-acetylglucosaminidase activity
Catalysis of the reaction: glycoprotein N-acetyl-D-glucosaminyl-phospho-D-mannose + H2O = N-acetyl-D-glucosamine + glycoprotein phospho-D-mannose. (Gene Ontology, GO_0003944)
Genes: NAGPA

## glycine c-acetyltransferase activity
Catalysis of the reaction: acetyl-CoA + glycine = L-2-amino-3-oxobutanoate + CoA + H(+). (Gene Ontology, GO_0008890)
Genes: GCAT

## orotidine-5'-phosphate decarboxylase activity
Catalysis of the reaction: H(+) + orotidine 5'-phosphate = CO(2) + UMP. (Gene Ontology, GO_0004590)
Genes: UMPS

## beta2-adrenergic receptor activity
Combining with epinephrine or norepinephrine to initiate a change in cell activity via activation of a G protein, with pharmacological characteristics of beta2-adrenergic receptors. (Gene Ontology, GO_0004941)
Genes: ADRB2

## interleukin-8 receptor activity
Combining with interleukin-8 and transmitting the signal from one side of the membrane to the other to initiate a change in cell activity. (Gene Ontology, GO_0004918)
Genes: CXCR1, CXCR2

## very long chain acyl-coa hydrolase activity
Catalysis of the reaction: H2O + a very long chain acyl-CoA = a very long chain carboxylate + CoA. A very long chain has chain length greater than C18. (Gene Ontology, GO_0052817)
Genes: BAAT

## cis-stilbene-oxide hydrolase activity
Catalysis of the reaction: cis-stilbene oxide + H2O = (+)-(1R,2R)-1,2-diphenylethane-1,2-diol. (Gene Ontology, GO_0033961)
Genes: EPHX1

## protein-succinyllysine desuccinylase activity
Catalysis of the reaction: protein-succinyllysine + H2O => protein-lysine + succinate. This reaction is the removal of a succinyl group (CO-CH2-CH2-CO) from a succinylated lysine residue of a protein or peptide. (Gene Ontology, GO_0036055)
Genes: SIRT5

## pirna binding
Interacting selectively and non-covalently with a piRNA, a Piwi-associated RNA, a 24- to 30-nucleotide RNA derived from repeat or complex DNA sequence elements and processed by a Dicer-independent mechanism. (Gene Ontology, GO_0034584)
Genes: PIWIL1, PIWIL2, PIWIL4

## amine-lyase activity
Catalysis of the release of amides by the cleavage of a carbon-nitrogen bond or the reverse reaction with an amine as a substrate. (Gene Ontology, GO_0016843)
Genes: APMAP

## gamma-glutamylcyclotransferase activity
Catalysis of the reaction: (5-L-glutamyl)-L-amino acid = 5-oxoproline + L-amino acid. (Gene Ontology, GO_0003839)
Genes: GGACT, GGCT

## lathosterol oxidase activity
Catalysis of the reaction: 5-alpha-cholest-7-en-3-beta-ol + O2 = cholesta-5,7-dien-3-beta-ol + H2O2. (Gene Ontology, GO_0050046)
Genes: SC5D

## flavonol 3-sulfotransferase activity
Catalysis of the reaction: 3'-phospho-5'-adenylyl sulfate + quercetin = adenosine 3',5'-diphosphate + H(+) + quercetin 3-sulfate. (Gene Ontology, GO_0047894)
Genes: SULT1A1, SULT1A2, SULT1E1

## glycine n-methyltransferase activity
Catalysis of the reaction: S-adenosyl-L-methionine + glycine = S-adenosyl-L-homocysteine + sarcosine. (Gene Ontology, GO_0017174)
Genes: GNMT

## cholesterol 26-hydroxylase activity
Catalysis of the hydroxylation of cholesterol at position 26 of the side chain, to produce 26-hydroxycholesterol. (Gene Ontology, GO_0031073)
Genes: CYP27A1

## glucose-6-phosphate isomerase activity
Catalysis of the reaction: D-glucose 6-phosphate = D-fructose 6-phosphate. (Gene Ontology, GO_0004347)
Genes: GPI

## oxytocin receptor activity
Combining with oxytocin to initiate a change in cell activity. (Gene Ontology, GO_0004990)
Genes: OXTR

## s-adenosylmethionine-dependent trna (m5u54) methyltransferase activity
Catalysis of the reaction: S-adenosyl-L-methionine + tRNA = S-adenosyl-L-homocysteine + tRNA containing thymine at position U54 of a transfer RNA. This occurs in most Gram-negative bacteria, some archae, and eukaryotes. (Gene Ontology, GO_0030697)
Genes: TRMT2B

## tetrahydrofolylpolyglutamate synthase activity
Catalysis of the reaction: ATP + tetrahydrofolyl-(Glu)(n) + L-glutamate = ADP + phosphate + tetrahydrofolyl-(Glu)(n+1). (Gene Ontology, GO_0004326)
Genes: FPGS

## asparagine synthase (glutamine-hydrolyzing) activity
Catalysis of the reaction: ATP + L-aspartate + L-glutamine = AMP + diphosphate + L-asparagine + L-glutamate. (Gene Ontology, GO_0004066)
Genes: ASNS, ASNSD1

## propanoyl-coa c-acyltransferase activity
Catalysis of the reaction: 3alpha,7alpha,12alpha-trihydroxy-5beta-cholanoyl-CoA + propanoyl-CoA = CoA + 3alpha,7alpha,12alpha-trihydroxy-24-oxo-5beta-cholestanoyl-CoA. (Gene Ontology, GO_0033814)
Genes: SCP2

## nad+ nucleosidase activity
Catalysis of the reaction: NAD+ + H2O = nicotinamide + ADP-ribose. (Gene Ontology, GO_0003953)
Genes: ART5, BST1, CD38

## sphingosine hydroxylase activity
Catalysis of the hydroxylation of sphingolipid long chain bases. (Gene Ontology, GO_0000170)
Genes: DEGS2

## dynein light chain binding
Interacting selectively and non-covalently with a light chain of the dynein complex. (Gene Ontology, GO_0045503)
Genes: GLUL

## acetyl-coa carboxylase activity
Catalysis of the reaction: ATP + acetyl-CoA + HCO3- = ADP + phosphate + malonyl-CoA. (Gene Ontology, GO_0003989)
Genes: ACACA, ACACB

## acyl-coa desaturase activity
Catalysis of the reaction: acyl-CoA + reduced acceptor + O2 = desaturated-acyl-CoA + acceptor + 2 H2O. (Gene Ontology, GO_0016215)
Genes: FADS2, SCD, SCD5

## beta-aspartyl-peptidase activity
Catalysis of the cleavage of a beta-linked aspartic residue from the N-terminus of a polypeptide. (Gene Ontology, GO_0008798)
Genes: ASRGL1, BACE1

## nicotinate-nucleotide adenylyltransferase activity
Catalysis of the reaction: ATP + nicotinate ribonucleotide = diphosphate + deamido-NAD+. (Gene Ontology, GO_0004515)
Genes: ABL1, NMNAT1, NMNAT2, NMNAT3

## kynurenine aminotransferase activity
Catalysis of the transfer of an amino group from kynurenine to an acceptor, usually a 2-oxo acid. (Gene Ontology, GO_0036137)
Genes: AADAT, KYAT1, KYAT3, GOT2

## glyoxalase (glycolic acid-forming) activity
Catalysis of the reaction: glyoxal + H2O = glycolic acid. Catalysis occurs in the absence of a cofactor. (Gene Ontology, GO_1990422)
Genes: PARK7

